Gene list: helenalin
Species: Homo sapiens
Database: Harmonizome dataset CTD Gene-Chemical Interactions
Description: A sesquiterpene lactone that is 3,3a,4,4a,7a,8,9,9a-octahydroazuleno[6,5-b]furan-2,5-dione substituted by a hydroxy group at position 4, methyl groups at positions 4a and 8 and a methylidene group at position 3 (the 3aS,4S,4aR,7aR,8R,9aR stereoisomer). (Chemical Entities of Biological Interest Ontology, CHEBI_5635)
Link: http://ctdbase.org/detail.go?type=chem&acc=C001329
Set type: chemical
Association: gene-chemical associations by manual literature curation
Measurement: association by literature curation

Genes (22):
CD40 ATF4 TNF IL12A TLR4 CD83 CD86 SOD2 RELA NFKBIA CASP8 TNFRSF10A IRAK1 ICAM1 CD80 CASP3 IL12B IL10 VCAM1 IL6 DDIT3 DDIT4
